# Tubulointerstitial Fibrosis

Organism: Homo sapiens
Source: Harmonizome dataset DisGeNET Gene-Phenotype Associations
Set type: phenotype
Association: gene-phenotype associations curated from genetic association studies
Measurement: genetic association by data aggregation from genome-wide association and other genetic association studies

Fibrosis that involves the tubules and interstitial tissue of the kidney. (Human Phenotype Ontology, HP_0005576)

Genes (294):
ABCC11, ABCC8, ACE, ACE2, ACP5, ACTB, ADAMTS1, ADM, ADORA2A, AGER, AGT, AGTR1, AGTR2, AHSA1, AIF1, AIMP2, AKT1, ALB, ANGPT1, ANGPT2, ANGPT4, ANTXR1, APEX1, APLN, ARRB1,
ATF6, ATG5, ATG7, ATM, B2M, BCL2, BDKRB1, BGN, BMI1, BMP2, BMP7, BSND, C3, C3AR1, C5, C5AR1, CAV1, CBS, CCL2, CCL5, CCL7, CCN2, CCR5, CCR6, CD2AP,
CD68, CDH1, CDK15, CDK16, CDK5, CDKN1A, CEBPB, CILK1, CLCN5, CLEC11A, COL18A1, COL1A1, COLEC11, COMMD3-BMI1, CREB3L4, CREM, CRISP2, CRK, CSF1, CST3, CTF1, CTNNB1, CUBN, CUL3, CXCL12,
CXCL6, CXCL8, CYBB, DDR2, DECR1, DKK3, DNAH8, DNMT1, DUSP1, EFNA5, EGFR, EGR1, ELAVL2, ELP2, EPHB2, EPO, EPOR, EPX, F10, F2R, F2RL1, FABP4, FERMT2, FFAR4, FGF23,
FHL2, FN1, FOXC1, FOXO1, FST, FUT8, GABPA, GBE1, GCLM, GDNF, GPNMB, GRAP2, GSK3B, GSTA3, HAVCR1, HDAC1, HES1, HGF, HIF1A, HNF1B, HNRNPD, HPGDS, HSPB1, HSPB2, HSPB3,
ICAM1, ID2, IGF1, IL13, IL17A, IL17RA, IL18, IL1A, IL1B, IL33, IL4, IL6, ILK, IMMT, INTU, KAT2B, KL, KLF5, KNG1, KRT1, KRT20, LAYN, LCN2, LEFTY1, LGALS3,
LGMN, LOC102724560, LOC105371045, LOX, LOXL2, LRP2, MAD2L2, MAP3K14, MAP3K5, MAP3K7, MAPK1, MAPK14, MAPK3, MAPK8, MDM2, MLYCD, MMP2, MMP7, MMP9, MMRN1, MOK, MPV17, MRTFA, MS4A1, MSC,
MT1B, MTOR, MTTP, MUC1, MYC, MYD88, MYO1C, NFE2L2, NIBAN1, NLRP3, NOD1, NOD2, NOS3, NOTCH1, NOTCH3, NPHP1, NPHP3, NPHP4, NR1I2, NR2C2, NR3C2, NREP, NRG4, NRK, OSM,
PARN, PAX2, PBK, PDGFA, PDGFRB, PHB1, PIK3CA, PIK3CB, PIK3CD, PIK3CG, PKHD1, PKM, PLAT, PLG, PLPP3, PNPLA2, POLDIP2, PPARA, PPARG, PPARGC1A, PPID, PPIF, PRDX1, PRKACG, PRRX1,
PRSS55, PTEN, PTGDR2, PTGDS, PTPRO, PXDN, RAC1, RAPGEF5, RASAL1, REN, RGCC, RHOF, RNF19A, RNF34, RPS19, S100A4, S100A8, SAV1, SDC4, SERPINE1, SESN2, SFTPC, SFTPD, SGK1, SIRT1,
SIRT2, SIRT3, SLC33A1, SLC52A2, SMAD2, SMAD3, SMAD4, SNAI1, SOAT1, SOCS1, SOCS3, SPARC, SPHK1, SPP1, SPZ1, STAT1, STAT3, TBX1, TDO2, TEK, TFF3, TFG, TGFB1, TGFBI, TGFBR1,
THBS1, THG1L, TLK1, TLR4, TNF, TNFRSF10D, TP53, TPSD1, TRAP1, TRPC6, TTR, TXN, TXNIP, UMOD, VEGFA, VEGFC, VIM, VPS51, ZEB2

Link: https://www.disgenet.org/browser/0/1/0/C1969372
